# negative regulation of neuroinflammatory response (GO:0150079)

Organism: Rattus norvegicus
Source: miEAA, GO Annotations indirect mature

microRNAs (4):
rno-miR-1-3p, rno-miR-206-3p, rno-miR-27a-5p, rno-miR-320-3p
